Disease: Leukemia, Megakaryoblastic, of Down Syndrome
Species: Homo sapiens
Database: DisGeNET, all sources
UMLS: C1860789
Class: Neoplastic Process

Score 0.3 or more (8):
EZH2, NRAS, RAD21, TP53, DCAF7, CTCF, STAG2, KANSL1

Score 0.1 to 0.3 (1):
GATA1
